prostaglandin A2
Homo sapiens, DSigDB

Evidence: ChEMBL activity

Targets (6):
- ALDH1A1 (aldehyde dehydrogenase 1 family member A1): Potency 39810.7 nM
- BAZ2B (bromodomain adjacent to zinc finger domain 2B): Potency 50118.7 nM
- EHMT2 (euchromatic histone lysine methyltransferase 2): Potency 35481.3 nM
- HPGD (15-hydroxyprostaglandin dehydrogenase): Potency 22387.2 nM
- POLB (DNA polymerase beta): Potency 3162.3 nM
- PTPN7 (protein tyrosine phosphatase non-receptor type 7): IC50 13700.0 nM
